Monocytic Leukemia
Homo sapiens, Enrichr library GeDiPNet 2023

Set type: genes associated with a disease
Resource: http://gedipnet.bicnirrh.res.in/

Genes (45):
ATG2B, BLM, UBE2T, ERCC4, FANCI, SMARCD2, FANCD2, BRIP1, SLX4, SMC1A, SPI1, PRDX2, FANCC, KMT2A, BRCA1, ELANE, CTC1, MAD2L2, FANCB, RAD51C, RUNX1, XRCC2, NQO1, SMC3, PALB2,
FANCE, FANCG, RAD21, AGO2, HDAC2, DNMT3A, FANCF, MECOM, FANCA, STAG2, FANCL, KMT2E, CEBPA, VEGFA, SETBP1, GSKIP, SBDS, RAD51, FANCM, TOP2B
